maintenance of ciliary planar beating movement pattern
Rattus norvegicus, Gene Ontology annotations

Any process involved in maintaining the planar beating pattern of ciliary movement pattern. Connection between the outer doublets and the central pair via the radial spokes constrains ciliary movement to the planar beating pattern. Cilia that lack this connection, such as those in the embryonic node or Kupfer's vesicle, display radial movement.

Identifier: GO:0120221
Parent terms: is a regulation of cilium movement
Aspect: biological process
Evidence codes: ISO sequence orthology

Genes annotated directly (1):
- Rsph4a (radial spoke head component 4A): acts upstream of or within, ISO
